# Joubert syndrome 9

Organism: Homo sapiens
Source: Rat Genome Database disease ontology annotations
Evidence codes: EXP inferred from experiment; IAGP association of genotype and phenotype

A Joubert syndrome that has material basis in homozygous or compound heterozygous mutation in the CC2D2A gene on chromosome 4p15.

Genes annotated directly (4):
- CC2D2A (coiled-coil and C2 domain containing 2A): EXP from CTD; IAGP from ClinVar; IAGP from OMIM; 16 more
- CEP290 (centrosomal protein 290): IAGP from ClinVar PMID:17576681
- CEP41 (centrosomal protein 41): IAGP from ClinVar PMID:22246503
- SMAD6 (SMAD family member 6): IAGP from ClinVar PMID:28492532

Shown not to apply (1):
- CC2D2A : no association, IAGP PMID:22241855

Identifier: DOID:0111004
Synonyms: JBTS9
Parent terms: is a Joubert syndrome; is a digenic disease; is a intellectual disability; is a kidney disease; is a Eye Abnormalities
